Relations of Homo sapiens OPRPN in curated interaction databases, through Pathway Commons

OPRPN interacts with DDX31 (IntAct/BioGRID) [PMID 28514442, 33961781]; FKBP14 (BioGRID) [PMID 33961781]; ITLN2 (BioGRID) [PMID 33961781]; LRRC8E (BioGRID) [PMID 33961781]; RNGTT (BioGRID) [PMID 27432908]; SLC5A4 (BioGRID) [PMID 33961781]; STATH (HPRD) [PMID 10831095].